# autosomal recessive osteopetrosis 7

Organism: Homo sapiens
Source: Rat Genome Database disease ontology annotations
Evidence codes: EXP inferred from experiment; IAGP association of genotype and phenotype

An osteopetrosis characterized by autosomal recessive inheritance that has material basis in homozygous or compound heterozygous mutation in the TNFRSF11A gene on chromosome 18q21.

Genes annotated directly (1):
- TNFRSF11A (TNF receptor superfamily member 11a): EXP from CTD; IAGP from ClinVar; IAGP from OMIM; 3 more

Identifier: DOID:0110946
Synonyms: autosomal recessive osteoclast-poor osteopetrosis with hypogammaglobulinemia; autosomal recessive osteopetrosis type 7; OPTB7; osteoclast-poor osteopetrosis with hypogammaglobulinemia; osteopetrosis-hypogammaglobulinemia syndrome
Parent terms: is a autosomal recessive disease; is a osteopetrosis; is a agammaglobulinemia
